# Inh L1-3 Vip Chrna2 (id:288)

Organism: Homo sapiens
Source: Enrichr library HuBMAP ASCT plus B augmented w RNAseq Coexpression
Set type: marker genes of a cell type
Resource: https://hubmapconsortium.github.io/ccf-asct-reporter/

Genes (97):
- SLC38A3 (solute carrier family 38 member 3)
- MYO1B (myosin IB)
- SH3D19 (SH3 domain containing 19)
- SCHIP1 (schwannomin interacting protein 1)
- SOX9 (SRY-box transcription factor 9)
- SMPX (small muscle protein X-linked)
- CFAP263 (cilia and flagella associated protein 263)
- EPB41L5 (erythrocyte membrane protein band 4.1 like 5)
- CLDN12 (claudin 12)
- KLHL23 (kelch like family member 23)
- SLC7A2 (solute carrier family 7 member 2)
- RBM24 (RNA binding motif protein 24)
- LRP6 (LDL receptor related protein 6)
- FIGN (fidgetin, microtubule severing factor)
- FBXO16 (F-box protein 16)
- PHKA1 (phosphorylase kinase regulatory subunit alpha 1)
- AADAT (aminoadipate aminotransferase)
- WDR72 (WD repeat domain 72)
- PCDHAC2 (protocadherin alpha subfamily C, 2)
- ATP1B1 (ATPase Na+/K+ transporting subunit beta 1)
- FRAS1 (Fraser extracellular matrix complex subunit 1)
- ONECUT2 (one cut homeobox 2)
- ARHGEF26 (Rho guanine nucleotide exchange factor 26)
- MID1 (midline 1)
- PTPN21 (protein tyrosine phosphatase non-receptor type 21)
- JPH1 (junctophilin 1)
- NGRN (neugrin, neurite outgrowth associated)
- COBL (cordon-bleu WH2 repeat protein)
- ADGRA3 (adhesion G protein-coupled receptor A3)
- RBFOX2 (RNA binding fox-1 homolog 2)
- AMOTL2 (angiomotin like 2)
- PRKAA2 (protein kinase AMP-activated catalytic subunit alpha 2)
- SYT7 (synaptotagmin 7)
- PFN2 (profilin 2)
- APBB2 (amyloid beta precursor protein binding family B member 2)
- SERPINA5 (serpin family A member 5)
- IFT81 (intraflagellar transport 81)
- PTPRU (protein tyrosine phosphatase receptor type U)
- GRB14 (growth factor receptor bound protein 14)
- MATCAP2 (microtubule associated tyrosine carboxypeptidase 2)
- TACC2 (transforming acidic coiled-coil containing protein 2)
- SLC2A12 (solute carrier family 2 member 12)
- CMYA5 (cardiomyopathy associated 5)
- CAP2 (cyclase associated actin cytoskeleton regulatory protein 2)
- PPP1R1C (protein phosphatase 1 regulatory inhibitor subunit 1C)
- FERMT2 (FERM domain containing kindlin 2)
- KLHL31 (kelch like family member 31)
- TPD52L1 (TPD52 like 1)
- IGSF1 (immunoglobulin superfamily member 1)
- PTGR2 (prostaglandin reductase 2)
- CXADR (CXADR cell adhesion molecule)
- CYP39A1 (cytochrome P450 family 39 subfamily A member 1)
- FLRT3 (fibronectin leucine rich transmembrane protein 3)
- PPP1R3C (protein phosphatase 1 regulatory subunit 3C)
- EPB41L4B (erythrocyte membrane protein band 4.1 like 4B)
- YAP1 (Yes1 associated transcriptional regulator)
- FAT1 (FAT atypical cadherin 1)
- LIFR (LIF receptor subunit alpha)
- TSPAN6 (tetraspanin 6)
- EGFR (epidermal growth factor receptor)
- PANK1 (pantothenate kinase 1)
- EHBP1 (EH domain binding protein 1)
- ALDH7A1 (aldehyde dehydrogenase 7 family member A1)
- SLC25A4 (solute carrier family 25 member 4)
- CFL2 (cofilin 2)
- GCSH (glycine cleavage system protein H)
- CEP70 (centrosomal protein 70)
- ERICH2 (glutamate rich 2)
- CTNNA3 (catenin alpha 3)
- OGDHL (oxoglutarate dehydrogenase L)
- MAGI1 (membrane associated guanylate kinase, WW and PDZ domain containing 1)
- PACSIN3 (protein kinase C and casein kinase substrate in neurons 3)
- ERRFI1 (ERBB receptor feedback inhibitor 1)
- ZNF385B (zinc finger protein 385B)
- IFT22 (intraflagellar transport 22)
- ENAH (ENAH actin regulator)
- PARD3 (par-3 family cell polarity regulator)
- GAREM1 (GRB2 associated regulator of MAPK1 subtype 1)
- LARP6 (La ribonucleoprotein 6, translational regulator)
- NRAP (nebulin related anchoring protein)
- TJP1 (tight junction protein 1)
- KIAA1217 (KIAA1217)
- PTPN3 (protein tyrosine phosphatase non-receptor type 3)
- SMARCA1 (SNF2 related chromatin remodeling ATPase 1)
- GPT2 (glutamic--pyruvic transaminase 2)
- DDAH1 (dimethylarginine dimethylaminohydrolase 1)
- TEAD1 (TEA domain transcription factor 1)
- GOT2 (glutamic-oxaloacetic transaminase 2)
- PROX1 (prospero homeobox 1)
- NCKAP1 (NCK associated protein 1)
- CADPS2 (calcium dependent secretion activator 2)
- CLGN (calmegin)
- HOMER1 (homer scaffold protein 1)
- PTPRG (protein tyrosine phosphatase receptor type G)
- DCBLD2 (discoidin, CUB and LCCL domain containing 2)
- GOT1 (glutamic-oxaloacetic transaminase 1)
- TOM1L1 (target of myb1 like 1 membrane trafficking protein)
